# TG(14:0/22:5(7Z,10Z,13Z,16Z,19Z)/22:5(7Z,10Z,13Z,16Z,19Z))

Organism: Homo sapiens
Source: Harmonizome dataset HMDB Metabolites of Enzymes
Set type: metabolite
Association: protein-metabolite associations by manual literature curation
Measurement: association by literature curation

Genes (34):
PNLIPRP1 CPT1B LIPF P4HB MTTP LIPE APOB PLB1 CD36 LPL CES1 CETP CPT2 APOA1 MOGAT2 MOGAT1 LIPA CPT1A APOC3 SLC27A1 PNLIPRP2 LIPC LIPG PNPLA4 MOGAT3
DGAT1 PNLIP DGAT2 APOE APOA5 MGLL APOA4 PNPLA3 CEL

Link: http://www.hmdb.ca/metabolites/HMDB42898
